Histiocytosis
Homo sapiens, Enrichr library Jensen DISEASES

Set type: genes associated with a disease
Resource: http://diseases.jensenlab.org/

Genes (11):
CD163, CD68, FSCN3, HAVCR1, LYZ, PGM1, S100A9, SERPINA1, SLC29A3, TNFRSF8, UCHL1
